Organism: Aspergillus nidulans FGSC A4
Source: Gene Ontology annotations
Aspect: molecular function
Evidence codes: IBA biological aspect of ancestor

Genes annotated directly (1):
- ANIA_06713 (DUF890 domain protein): enables, IBA

GO term: U6 snRNA (adenine(43)-N6)-methyltransferase activity
Catalysis of the reaction: adenosine in U6 snRNA + S-adenosyl-L-methionine = H+ + N(6)-methyladenosine in U6 snRNA + S-adenosyl-L-homocysteine.
Identifier: GO:0120048
Synonyms: U6 snRNA m(6)A methyltransferase activity
Parent terms: is a snRNA methyltransferase activity
